Organism: Homo sapiens
Source: Harmonizome dataset JASPAR Predicted Human Transcription Factor Targets 2025
Set type: transcription factor
Association: target gene-transcription factor associations predicted using known transcription factor binding site motifs
Measurement: association by computational motif search

Genes (344):
H4C15, H3C7, SULT1C4, FOLR3, IFI16, HVCN1, HEPACAM2, CLEC1B, TCEAL6, CASD1, SLAMF7, SLC39A13-AS1, OPN1MW3, CHAC2, GSTO1, ZSWIM4, OR4P4, LRRK2, STX7, BPNT1, BUB1B-PAK6, FDCSP, HEATR1, OR10A7, RND3,
HYLS1, CCL23, RTN4IP1, PLRG1, RGS18, BCHE, TBC1D17, MAP3K19, OR4F17, CSN1S1, PMEL, CPNE1, ZSWIM8, NMUR2, CUL1, MMP12, ANGPTL1, PCDHA2, CDK1, S100PBP, CYP7A1, USP30, ADGRF1, EVI5, CCDC125,
VAPB, PPP4R4, EIPR1, COPS2, RDM1, IL9R, ADA2, GDI2, LMO3, SPATA17, AGXT, H2BC4, FETUB, DEFA4, UGT2A1, GLB1L3, KIAA0408, CXCL5, KRTAP5-7, PNISR, CDC73, MC3R, FAM47C, OPALIN, DAPP1,
OR5M11, PRELID2, CCDC190, GPR65, DDR1, RPP30, MOB4, KIAA0232, OR2A7, CDX4, INSIG1, ABHD12B, OR5M1, OCLN, CITED2, GC, CLDN18, MBIP, CXXC4, RPS27L, STX19, TBP, GJA9, CUTC, GJB3,
JRKL, PMPCB, CYP2E1, PLIN2, EXO1, FRMD6, DUSP11, RHBDL2, GJA1, PLIN1, MBL2, CD163, SLC35G1, FAM167A, TSHB, ACVR1B, SERPINE3, PDE6C, OR11H7, AMBRA1, PARP9, IFNA7, VEPH1, OR4C5, OR6C76,
CEP63, PRICKLE1, EYS, CAPNS2, BNIP1, ZBTB40, MED25, OR4N2, SCYGR3, CIP2A, ZAR1, HPS5, IFNA16, IFNA10, HRNR, SPRY3, PDS5B, MTF2, SPRR2E, ACSL5, PROC, NPVF, THBS2, ZNF705A, JPT1,
RADX, DDX59-AS1, OR8U3, CRIPTO3, CENPVL1, PABIR3, FYB2, H2AC11, TERB2, CSNK2A2IP, TLCD5, ACOD1, SLCO1B3-SLCO1B7, ASDURF, RIPOR2, MRE11, TAF13, HADH, A2M, BAZ2A, TLR6, TLR1, SETDB1, PTP4A1, MAPKAP1,
ANXA10, SMARCA2, ZBTB10, PIK3CA, NXPE4, REXO2, IFIT2, PTPRC, AMY2B, SEMA3A, METAP2, ANAPC16, SLC22A1, DDX3X, PNPLA7, OR10AG1, FGFBP2, CYYR1, RGS21, CPAMD8, IDS, AASDHPPT, TMEM41B, WDPCP, OR2L5,
TMEM98, AIFM2, GPR45, LRRC46, ZNF136, RSAD2, OR8U1, DYDC1, PSMD1, GLRX2, TMEM207, SH3BGRL, OR5D18, SLC11A1, SSR3, ERCC8, TRIM54, GABRR3, LRRC4C, GULP1, PCDHGB2, SCN3A, NUTM2G, LPAR4, TARBP2,
ACSM6, PRKG2, ZNF670, ZNF674, OR4B1, FAM174B, OMD, FUZ, UGT3A1, PHC1, PCDHGB7, IRGM, EMP1, IFNA21, GTF2H1, RGS1, LSAMP, TSPAN19, ABLIM3, SERPINB5, GPRC6A, FKBP1C, GPATCH2, COBLL1, SUGCT,
PTPMT1, KRTAP11-1, ERGIC2, DYNLT3, PTHLH, ARL13A, PCDHGA5, NUPR1, OR52K1, COL17A1, TAS2R20, CNGB3, PATE4, MRPL10, TTC21B, OR4K13, HLA-DQA2, SERPINI2, HLA-DOB, SCN9A, SNCAIP, CRTAM, STARD5, KCNJ1, TDRD3,
GNAO1, PNKD, SLCO1B1, MOGAT3, ZGRF1, F9, DTNA, LRRIQ1, LARP7, HBD, MRO, TAS2R16, QRSL1, MPZ, MBTPS1, GNAT3, SLC16A4, FAM156A, LILRB1, TCHHL1, ASB18, SH3BGRL2, ZNF883, NPRL3, POC5,
GIMAP2, HINFP, CA3, PPT2, SLC2A12, PTGER2, SLC39A10, SPX, MAGOHB, SMC4, SNX12, FOXG1, KRTAP9-6, KRTAP9-4, KCNK10, PF4V1, TTC33, NCKAP5, TJAP1, NDUFAF2, DUT, APOL5, COL22A1, DHRS7, KRTAP20-2,
AMELX, FNDC3B, SUMF1, DSCAM, STEAP1, OR56A5, KANSL1, ANKRD49, DHX38, OR5AK2, EXOC6, CCDC82, PCDHGA12, DZIP3, BIK, INTS2, ARRDC2, ARHGEF10, RICTOR

Set: FOXN3
forkhead box N3. This gene is a member of the forkhead/winged helix transcription factor family. Checkpoints are eukaryotic DNA damage-inducible cell cycle arrests at G1 and G2. Checkpoint suppressor 1 suppresses multiple yeast checkpoint mutations including mec1, rad9, rad53 and dun1 by activating a MEC1-independent checkpoint pathway. Alternative splicing is observed at the locus, resulting in distinct isoforms. [provided by RefSeq, Jul 2008] (NCBI Entrez Gene Database, 1112)
Link: https://ncbi.nlm.nih.gov/gene/1112
